# increased Ly6C low monocyte number

Organism: Mus musculus
Source: Mouse Genome Informatics, Mammalian Phenotype annotations of single-gene genotypes

increase in the number of monocytes that express low levels of Ly6C and low MHC class II that represent a subset of patrolling monocytes

Genes whose perturbation gives this phenotype (8):
- Herc1 (HECT and RLD domain containing E3 ubiquitin protein ligase family member 1): Herc1<em3(IMPC)Wtsi>/Herc1<em3(IMPC)Wtsi>
- Wac (WW domain containing adaptor with coiled-coil): Wac<tm2b(EUCOMM)Wtsi>/Wac<+>
- Arhgef1 (Rho guanine nucleotide exchange factor 1): Arhgef1<tm1a(EUCOMM)Wtsi>/Arhgef1<tm1a(EUCOMM)Wtsi>
- Cxcr2 (C-X-C motif chemokine receptor 2): Cxcr2<tm1a(EUCOMM)Wtsi>/Cxcr2<tm1a(EUCOMM)Wtsi>
- Clpp (caseinolytic mitochondrial matrix peptidase proteolytic subunit): Clpp<tm1a(EUCOMM)Wtsi>/Clpp<tm1a(EUCOMM)Wtsi>
- Trappc9 (trafficking protein particle complex 9): Trappc9<tm1a(EUCOMM)Wtsi>/Trappc9<tm1a(EUCOMM)Wtsi>
- Tmem127 (transmembrane protein 127): Tmem127<tm1(KOMP)Wtsi>/Tmem127<tm1(KOMP)Wtsi>
- Bach2 (BTB and CNC homology, basic leucine zipper transcription factor 2): Bach2<tm1a(EUCOMM)Wtsi>/Bach2<tm1a(EUCOMM)Wtsi>

Identifier: MP:0013025
Parent terms: is a increased monocyte cell number; is a abnormal Ly6C low monocyte number
